Gorilla gorilla: curated Gene Ontology annotations
Source: UniProt-GOA
Evidence codes: ISS sequence or structural similarity

PML body (cellular component, GO:0016605)
- Q15JE0 (Protein PML): located in, ISS

cornified envelope (cellular component, GO:0001533)
- Q28425 (Involucrin N-terminal domain-containing protein): located in, ISS
- Q28424 (Involucrin N-terminal domain-containing protein): located in, ISS
- Q28423 (Involucrin N-terminal domain-containing protein): located in, ISS

cytoplasm (cellular component, GO:0005737)
- OAS1 (2'-5' oligoadenylate synthase): located in, ISS

mitotic spindle (cellular component, GO:0072686)
- TBL1Y: located in, ISS

nucleolus (cellular component, GO:0005730)
- Q15JE0: located in, ISS

nucleoplasm (cellular component, GO:0005654)
- Q15JE0: located in, ISS

nucleus (cellular component, GO:0005634)
- OAS1: located in, ISS

plasma membrane (cellular component, GO:0005886)
- RHAG (Ammonium transporter Rh type A): located in, ISS

transcription repressor complex (cellular component, GO:0017053)
- TBL1Y: part of, ISS

ammonium transmembrane transport (biological process, GO:0072488)
- RHAG: involved in, ISS

cellular response to interferon-alpha (biological process, GO:0035457)
- OAS1: involved in, ISS

defense response to virus (biological process, GO:0051607)
- OAS1: involved in, ISS

intracellular monoatomic ion homeostasis (biological process, GO:0006873)
- RHAG: involved in, ISS

keratinocyte differentiation (biological process, GO:0030216)
- Q28425: involved in, ISS
- Q28424: involved in, ISS
- Q28423: involved in, ISS

negative regulation of DNA-templated transcription (biological process, GO:0045892)
- Q15JE0: involved in, ISS

negative regulation of angiogenesis (biological process, GO:0016525)
- Q15JE0: involved in, ISS

negative regulation of cell growth (biological process, GO:0030308)
- Q15JE0: involved in, ISS

negative regulation of transcription by RNA polymerase II (biological process, GO:0000122)
- TBL1Y: involved in, ISS

negative regulation of viral genome replication (biological process, GO:0045071)
- OAS1: involved in, ISS

peptide cross-linking (biological process, GO:0018149)
- Q28425: involved in, ISS
- Q28424: involved in, ISS
- Q28423: involved in, ISS

positive regulation of DNA-templated transcription (biological process, GO:0045893)
- TBL1Y: involved in, ISS

positive regulation of canonical Wnt signaling pathway (biological process, GO:0090263)
- TBL1Y: involved in, ISS

positive regulation of transcription by RNA polymerase II (biological process, GO:0045944)
- TBL1Y: involved in, ISS

protein-containing complex assembly (biological process, GO:0065003)
- Q15JE0: involved in, ISS

proteolysis (biological process, GO:0006508)
- TBL1Y: involved in, ISS

regulation of ribonuclease activity (biological process, GO:0060700)
- OAS1: involved in, ISS

response to UV-B (biological process, GO:0010224)
- Q28425: involved in, ISS
- Q28424: involved in, ISS
- Q28423: involved in, ISS

response to hypoxia (biological process, GO:0001666)
- Q15JE0: involved in, ISS

sensory perception of sound (biological process, GO:0007605)
- TBL1Y: involved in, ISS

2'-5'-oligoadenylate synthetase activity (molecular function, GO:0001730)
- OAS1: enables, ISS

ammonium channel activity (molecular function, GO:0008519)
- RHAG: enables, ISS

ankyrin binding (molecular function, GO:0030506)
- RHAG: enables, ISS

histone binding (molecular function, GO:0042393)
- TBL1Y: enables, ISS

protein binding (molecular function, GO:0005515)
- TBL1Y: enables, ISS

tapasin binding (molecular function, GO:0046980)
- TAP2 (Antigen peptide transporter 2): enables, ISS

transcription corepressor activity (molecular function, GO:0003714)
- TBL1Y: enables, ISS
